# ELK1 (ETS transcription factor ELK1)

Organism: Homo sapiens
Source: TransmiR v3, ChIP-seq

Level 1: binding at a predicted promoter (53):
hsa-mir-93, hsa-mir-4733, hsa-mir-548f-3, hsa-mir-7-3, hsa-mir-26b, hsa-mir-5047, hsa-mir-6770-2, hsa-mir-1180, hsa-mir-8075, hsa-mir-5787, hsa-mir-3124, hsa-mir-3677, hsa-mir-1293, hsa-let-7d, hsa-mir-106b, hsa-mir-4706, hsa-let-7f-1, hsa-mir-12119, hsa-mir-3064, hsa-mir-10397, hsa-mir-4728, hsa-mir-1302-3, hsa-mir-3180-2, hsa-mir-12136, hsa-mir-4667,
hsa-mir-658, hsa-mir-6724-3, hsa-mir-4793, hsa-mir-4664, hsa-mir-548e, hsa-mir-6505, hsa-mir-3913-1, hsa-mir-6842, hsa-mir-4690, hsa-mir-940, hsa-mir-4678, hsa-let-7a-1, hsa-mir-4638, hsa-mir-4660, hsa-mir-3913-2, hsa-mir-4736, hsa-mir-6511a-2, hsa-mir-4712, hsa-mir-4999, hsa-mir-25, hsa-mir-197, hsa-mir-6515, hsa-mir-6883, hsa-mir-1302-10, hsa-mir-4755,
hsa-mir-6859-2, hsa-mir-4508, hsa-mir-4304

Level 2: binding at a promoter supported by high-throughput data (80):
hsa-mir-103a-1 hsa-mir-1236 hsa-mir-1304 hsa-mir-1307 hsa-mir-1539 hsa-mir-186 hsa-mir-21 hsa-mir-2909 hsa-mir-301a hsa-mir-3138 hsa-mir-3153 hsa-mir-3155a hsa-mir-3157 hsa-mir-3165 hsa-mir-3177 hsa-mir-320a hsa-mir-3652 hsa-mir-4258 hsa-mir-4315-2 hsa-mir-4434 hsa-mir-4467 hsa-mir-4485 hsa-mir-4512 hsa-mir-4515 hsa-mir-454
hsa-mir-4644 hsa-mir-4657 hsa-mir-4721 hsa-mir-4723 hsa-mir-4727 hsa-mir-4730 hsa-mir-4750 hsa-mir-4779 hsa-mir-4782 hsa-mir-5001 hsa-mir-5009 hsa-mir-5089 hsa-mir-5090 hsa-mir-5091 hsa-mir-5094 hsa-mir-548o-2 hsa-mir-558 hsa-mir-5697 hsa-mir-589 hsa-mir-593 hsa-mir-611 hsa-mir-637 hsa-mir-6516 hsa-mir-659 hsa-mir-6733
hsa-mir-6735 hsa-mir-6743 hsa-mir-6748 hsa-mir-6751 hsa-mir-6752 hsa-mir-6758 hsa-mir-6786 hsa-mir-6797 hsa-mir-6801 hsa-mir-6812 hsa-mir-6816 hsa-mir-6826 hsa-mir-6831 hsa-mir-6837 hsa-mir-6844 hsa-mir-6847 hsa-mir-6850 hsa-mir-6852 hsa-mir-6853 hsa-mir-6855 hsa-mir-6856 hsa-mir-6859-3 hsa-mir-6869 hsa-mir-6878 hsa-mir-762
hsa-mir-7851 hsa-mir-7974 hsa-mir-8077 hsa-mir-877 hsa-mir-922
